Organism: Mus musculus
Source: Alliance of Genome Resources disease annotations
Evidence codes: IEA electronic annotation

Associated genes (1):
- Gmppb (GDP-mannose pyrophosphorylase B): implicated via orthology, IEA based on GMPPB (Hsa)

Disease: autosomal recessive limb-girdle muscular dystrophy type 2T
An autosomal recessive limb-girdle muscular dystrophy that has material basis in homozygous or compound heterozygous mutation in the GMPPB gene encoding the beta subunit of GDP-mannose pyrophosphorylase on chromosome 3p21.
Identifier: DOID:0110294
Synonyms: LGMD2T; MDDGC14; muscular dystrophy-dystroglycanopathy (limb-girdle) type C14; muscular dystrophy-dystroglycanopathy limb-girdle GMPPB-related; muscular dystrophy limb-girdle type 2T
Parent terms: is a autosomal recessive limb-girdle muscular dystrophy
